Organism: Homo sapiens
Source: DisGeNET, all sources
Class: Neoplastic Process

Score 0.3 or more (2):
PDGFRB, NOTCH3

Score below 0.1, mostly text-mined (17):
- ACTB (actin beta)
- SMUG1 (single-strand-selective monofunctional uracil-DNA glycosylase 1)
- ACVR1 (activin A receptor type 1)
- CD34 (CD34 molecule)
- COX8A (cytochrome c oxidase subunit 8A)
- DES (desmin)
- ETV6 (ETS variant transcription factor 6)
- NTRK3 (neurotrophic receptor tyrosine kinase 3)
- PAM (peptidylglycine alpha-amidating monooxygenase)
- PECAM1 (platelet and endothelial cell adhesion molecule 1)
- S100A1 (S100 calcium binding protein A1)
- S100B (S100 calcium binding protein B)
- SMS (spermine synthase)
- VIM (vimentin)
- LRIT1 (leucine rich repeat, Ig-like and transmembrane domains 1)
- NDRG4 (NDRG family member 4)
- SHCBP1 (SHC binding and spindle associated 1)

Disease: Myofibromatosis
UMLS: C0206648
